Disease: autosomal recessive intellectual developmental disorder 74
Species: Homo sapiens
Database: Alliance of Genome Resources disease annotations
Description: An autosomal recessive intellectual developmental disorder that is characterized by intellectual impairment, macrocephaly, and dysmorphic features and that has material basis in homozygous mutation in the APC2 gene on chromosome 19p13.3 Epilepsy with eyelid myoclonus has also been reported.
Identifier: DOID:0081218
Synonyms: MRT74; SOTOS3; Sotos syndrome 3
Parent terms: is a autosomal recessive intellectual developmental disorder
Evidence codes: IAGP association of genotype and phenotype

Associated genes (1):
- APC2 (APC regulator of Wnt signaling pathway 2): implicated, IAGP
